Organism: Homo sapiens
Source: Harmonizome
curated annotations of genes with biological processes

## low-density lipoprotein particle mediated signaling
A series of molecular signals mediated by the detection of low-density lipoprotein particle. (Gene Ontology, GO_0055096)
Genes: APP, CDH13, LPL

## lymphoid lineage cell migration into thymus
Genes: BCL11B

## positive regulation of centrosome duplication
Any process that increases the frequency, rate or extent of centrosome duplication. Centrosome duplication is the replication of a centrosome, a structure comprised of a pair of centrioles and peri-centriolar material from which a microtubule spindle apparatus is organized. (Gene Ontology, GO_0010825)
Genes: CEP120, CEP295

## amide catabolic process
Genes: NIT1, PM20D1, TDO2

## regulation of proton transport
Any process that modulates the frequency, rate or extent of proton transport into, out of or within a cell, or between cells, by means of some agent such as a transporter or pore. (Gene Ontology, GO_0010155)
Genes: PHB2, PPIF, SPHK2

## regulation of Ral protein signal transduction
Any process that modulates the frequency, rate or extent of Ral protein signal transduction. (Gene Ontology, GO_0032485)
Genes: RALGPS1

## sensory perception of umami taste
The series of events required to receive an umami taste stimulus, convert it to a molecular signal, and recognize and characterize the signal. Umami taste is the savory taste of meats and other foods that are rich in glutamates. This is a neurological process. (Gene Ontology, GO_0050917)
Genes: CALHM1, TAS1R1, TAS1R3

## nonassociative learning
A simple form of learning whereby the repeated presence of a stimulus leads to a change in the probability or strength of the response to that stimulus. There is no association of one type of stimulus with another, rather it is a generalized response to the environment. (Gene Ontology, GO_0046958)
Genes: MAPK8IP2

## inositol phosphate catabolic process
The chemical reactions and pathways resulting in the breakdown of an inositol phosphate, 1,2,3,4,5,6-cyclohexanehexol, with one or more phosphate groups attached. (Gene Ontology, GO_0071545)
Genes: NUDT3

## pyrimidine nucleoside metabolic process
The chemical reactions and pathways involving any pyrimidine nucleoside, one of a family of organic molecules consisting of a pyrimidine base covalently bonded to ribose (a ribonucleoside) or deoxyribose (a deoxyribonucleoside). (Gene Ontology, GO_0006213)
Genes: ERH, NT5C3A, SCO2, UPB1

## positive regulation of male gonad development
Any process that activates or increases the frequency, rate or extent of male gonad development. (Gene Ontology, GO_2000020)
Genes: CITED2, DHX37, NR5A1, SOX9, SRY, WT1

## male pronucleus assembly
The conversion at fertilization of the inactive sperm nucleus into a male pronucleus with its chromosomes processed for the first zygotic division. (Gene Ontology, GO_0035039)
Genes: TNP1, WBP2NL

## kidney field specification
The process that results in the delineation of regions of the embryo into the area in which the kidney rudiment will develop. (Gene Ontology, GO_0072004)
Genes: PAX2, PAX8

## immature B cell differentiation
The process in which a precursor cell type acquires the specialized features of an immature B cell. (Gene Ontology, GO_0002327)
Genes: FNIP1, IRF2BP2, KIT, LRRC8A, SYVN1

## regulation of locomotor rhythm
Genes: MTOR, ZFHX3

## regulation of developmental pigmentation
Any process that modulates the frequency, rate or extent of the developmental process that results in the deposition of coloring matter in an organism. (Gene Ontology, GO_0048070)
Genes: TPCN2, VPS33A

## substance P catabolic process
The chemical reactions and pathways resulting in the breakdown of the neuropeptide substance P. (Gene Ontology, GO_0010814)
Genes: ACE, ECE1, MMP12

## positive regulation of dipeptide transport
Any process that activates or increases the frequency, rate or extent of dipeptide transport. (Gene Ontology, GO_2000880)
Genes: CA2, SLC26A6

## positive regulation of bile acid secretion
Genes: ABCB11

## protein K33-linked ubiquitination
A protein ubiquitination process in which a polymer of ubiquitin, formed by linkages between lysine residues at position 33 of the ubiquitin monomers, is added to a protein. (Gene Ontology, GO_1990390)
Genes: AREL1, KLHL20

## hypoxanthine transport
Genes: SLC23A3, SLC29A1, SLC29A2, SLC43A3

## metanephric comma-shaped body morphogenesis
The process in which the metanephric comma-shaped body is generated and organized. The metanephric comma-shaped body is the precursor structure to the metanephric S-shaped body that contributes to the morphogenesis of a nephron in the metanephros. (Gene Ontology, GO_0072278)
Genes: PAX8

## spongiotrophoblast layer development
The process in which the spongiotrophoblast layer of the placenta progresses from its formation to its mature state. (Gene Ontology, GO_0060712)
Genes: ASCL2

## thymine metabolic process
The chemical reactions and pathways involving thymine, 5-methyluracil, one of the two major pyrimidine bases present (as thymidine) in DNA but not found in RNA other than (as ribothymidine) in transfer RNA, where it is a minor base. (Gene Ontology, GO_0019859)
Genes: ALDH6A1, DPYD, DPYS

## CTP catabolic process
Genes: ENTPD7

## xanthophyll metabolic process
Genes: BCO2

## eosinophil differentiation
The process in which a relatively unspecialized myeloid precursor cell acquires the specializes features of an eosinophil. (Gene Ontology, GO_0030222)
Genes: GATA1, GATA2, LYN, STAT5A

## amino-acid betaine catabolic process
The chemical reactions and pathways resulting in the breakdown of any betaine, the N-trimethyl derivative of an amino acid. (Gene Ontology, GO_0006579)
Genes: ACADL

## isoquinoline alkaloid metabolic process
The chemical reactions and pathways involving isoquinoline alkaloids, alkaloid compounds that contain bicyclic N-containing aromatic rings and are derived from a 3,4-dihydroxytyramine (dopamine) precursor that undergoes a Schiff base addition with aldehydes of different origin. (Gene Ontology, GO_0033076)
Genes: LOC107987479

## regulation of phosphatidylcholine metabolic process
Genes: ABCA3, LDLR, MFSD2A, SCARB1


Collection: GO Biological Process Annotations 2025
